Organism: Homo sapiens
Source: Harmonizome dataset DepMap CRISPR Gene Dependency
Set type: cell line
Association: gene-cell line associations by sensitivity of cell line to gene knockdown
Measurement: relative cell proliferation

Genes (321):
C6orf132, LRFN2, TSPO2, ASCL2, PRPH2, NIBAN2, MTFR2, BICRAL, TREML2, PEX39, SGK1, NCR2, HDAC4, TREML1, TCF21, FOXP4, EYA4, LRCH1, IQGAP1, ALDH8A1, TFEB, KCNK18, FRS3, IL22RA2, TREM2,
PRICKLE4, SLC16A3, DNAJC21, BTBD9, USP49, TRPV5, FAM131B, HES6, SLC1A5, ARHGAP32, MRGPRG, MAP7, KRTAP5-2, PRRX2, PGC, MYLIP, IFNA4, IFITM5, DUSP4, IFNA7, APOBEC2, OPRL1, FOXA2, MAP2K1, SPRYD7,
MKNK1, ATF6, ESPNL, RAB20, SH2D5, OLIG3, LLGL2, ECEL1, NHERF2, CBY2, SMO, WASF2, TCF7, HNF4A, FETUB, GAP43, SLC38A12, MTR, KCNK16, GATA5, KRTAP5-9, SH3BGRL3, SPHK2, NR6A1, EPX,
DAAM2, DEFB126, TRMT1L, GLO1, TCF7L2, KRTAP5-10, PAOX, TMEM94, CILP2, BRAF, SMIM12, OR9A4, C1QTNF12, CDON, CXCR2, NUCKS1, MED13, SPEF1, CTLA4, SNAI1, C1QTNF9B, YIPF6, DHX29, ZNF410, NR1I2,
NKAIN1, KCNH2, ZCWPW1, ST6GALNAC6, BRK1, RAB19, DENND4C, OR4D2, VPS4B, TPD52L3, TRIT1, CPNE7, MPO, MARVELD3, JDP2, C1QTNF8, C1QTNF1, TAS2R4, TTC7A, ATP2B1, KPNA6, ZNF707, CST2, CTNNB1, TNNC2,
NPBWR2, NUMBL, KNCN, MYB, MSANTD1, NUP37, MAP3K5, FRMD8, PRR5, DIXDC1, GPAM, CDK5RAP3, LENEP, HRAS, FOXD2, KLHDC8A, AKR1C2, CYGB, AIMP1, PRAMEF20, MPG, PSG4, IL18BP, NR2C2, COL4A1,
OR10H2, KCNQ4, TREM1, S1PR5, TMEM160, GOT1, ARHGAP5, SIX5, FBXO6, ADGRB2, MTHFD2, ODR4, LSP1, UBE2Z, WDR86, RNF223, C2orf72, SOX9, PRSS33, KRT35, PRAMEF14, MACO1, TOMM6, PTGIS, LRATD1,
SLIT1, SLC9A1, MMACHC, TREML4, SLC43A1, PNPLA2, TMEM80, TMED9, PPP6R1, CHRNG, EPOR, TMEM201, LARP1, BBS9, COL8A2, SND1, TMEM140, ADRA1A, OR52K1, ATAD1, LKAAEAR1, NEIL1, PTPRZ1, LRRC56, SLC15A3,
HLA-C, ZNF580, ELAVL1, UBR2, CEP43, DGAT2, SLC7A1, SCNN1D, KLHL38, ZNF34, SEMA4F, GNG3, KRTAP19-3, CEP350, RABIF, SAYSD1, CYSRT1, TADA2B, PROCR, BTBD17, OR1D5, KLK4, SLC25A30, SLC9A6, PDCD6,
PDE7B, RNFT2, RREB1, MIF4GD, SIRT5, METTL8, CTBP2, FMNL3, GOLGA6B, RGCC, MTARC2, VCF2, CXCL1, TNRC6B, KCNK17, ZNF512B, CACNG2, KCNQ2, OR2L3, GPX3, KEL, TADA1, RCOR1, CAB39, CCNC,
TMEM278, SMIM2, CHRNB1, OR2A14, SLC19A2, SERPING1, LYPLA2, LDHA, CTAGE9, BPHL, ICAM2, CHID1, GJB4, RPUSD1, ZBTB7B, ZSCAN10, ZNF414, LYPLAL1, PPP1R27, KRTAP5-1, ZNF506, CXorf58, LMAN2, STK40, RNF39,
C14orf180, CEBPB, SPACA7, PRSS1, PCGF6, TRABD, TRNP1, GDF15, BMP8A, SREK1, BHLHE23, PRAMEF12, MYO1F, SLC25A22, KASH5, KIF13B, CAPN15, TAF5L, MUC20, IRS2, IER2, MAFF, LEP, MYH8, CTRB2,
RBFOX3, OR1F1, RNF14, CFC1, UAP1, DPF1, ZDHHC18, UFL1, TMEM223, CRAMP1, RPL3L, OR2B2, DPEP1, CXCL14, ITPK1, CYB5R4, BLTP1, PLA2G5, THAP12, TMEM204, CDH8

Gene set: COLO201
Link: https://depmap.org/portal/cell_line/ACH-000253
